GLIPR2 (Homo sapiens): relations recorded in MSigDB transcription factor motif sets

GLIPR2 has its expression controlled by CEBPB; LEF1; MAZ.